Organism: Homo sapiens
Source: Enrichr library PFOCR Pathways 2023
Set type: genes read from a pathway figure of a published paper
Resource: https://pfocr.wikipathways.org/

Genes (25):
ACVR2A, SMAD7, SMAD4, RUNX3, RUNX2, SMURF2, GSC, HDAC1, TLX2, INHBA, SMAD6, SKI, PITX2, GRB2, NODAL, RRAS, MAP2K2, FOXH1, BMPR1B, TGFB2, IRF7, MRAS, NKX2-5, SMURF1, TGFB1

Gene list: PMC6284793 F8
Study: PMC6284793
